Organism: Homo sapiens
Source: Enrichr library Rummagene kinases
Set type: gene sets mined from supplementary tables of open-access papers
Resource: https://rummagene.com/

Genes (35):
- BCR (BCR activator of RhoGEF and GTPase)
- ATF1 (activating transcription factor 1)
- CCND2 (cyclin D2)
- BLNK (B cell linker)
- KNL1 (kinetochore scaffold 1)
- BCL11B (BCL11 transcription factor B)
- AURKC (aurora kinase C)
- CCNE1 (cyclin E1)
- ARID2 (AT-rich interaction domain 2)
- BRD3 (bromodomain containing 3)
- BUB1B (BUB1 mitotic checkpoint serine/threonine kinase B)
- BTK (Bruton tyrosine kinase)
- ACVR2A (activin A receptor type 2A)
- BMPR1A (bone morphogenetic protein receptor type 1A)
- CARD11 (caspase recruitment domain family member 11)
- BCL11A (BCL11 transcription factor A)
- AFF3 (ALF transcription elongation factor 3)
- AURKA (aurora kinase A)
- BCL6 (BCL6 transcription repressor)
- BIRC2 (baculoviral IAP repeat containing 2)
- BIRC5 (baculoviral IAP repeat containing 5)
- BCL2L1 (BCL2 like 1)
- BIRC3 (baculoviral IAP repeat containing 3)
- BCL9 (BCL9 transcription coactivator)
- BCL2 (BCL2 apoptosis regulator)
- AKAP9 (A-kinase anchoring protein 9)
- BCL10 (BCL10 immune signaling adaptor)
- AFF1 (ALF transcription elongation factor 1)
- BCL3 (BCL3 transcription coactivator)
- ARNT (aryl hydrocarbon receptor nuclear translocator)
- BLM (BLM RecQ like helicase)
- APC (APC regulator of Wnt signaling pathway)
- AURKB (aurora kinase B)
- BCL2L2 (BCL2 like 2)
- ADAMTS20 (ADAM metallopeptidase with thrombospondin type 1 motif 20)

Gene set: PMC8232699-pharmaceutics-13-00885.nxml--ABL2 ABL2
Study: PMC8232699
